Set: Serous Cystadenocarcinoma Ovary
Species: Homo sapiens
Database: Harmonizome dataset DisGeNET Gene-Disease Associations
Link: https://www.disgenet.org/browser/0/1/0/C0279663
Set type: disease
Association: gene-disease associations curated from genetic association studies
Measurement: genetic association by data aggregation from genome-wide association and other genetic association studies

Genes (22):
ABCB1, GSTM5, HRAS, PPP2R1A, LPAR1, PIK3CD, YAP1, VEGFA, ERBB2, FBXW7, NOS2, TMEM14A, CCN1, PIK3CA, NRAS, PIK3CB, BRAF, TP53, PIK3CG, B2M, ESR1, AKT1
